cholesterol biosynthesis II (via 24,25-dihydrolanosterol)
Homo sapiens, HumanCyc, ConsensusPathDB

Genes (13):
CYP51A1 DHCR24 DHCR7 EBP FDFT1 HSD17B7 LBR LSS MSMO1 NSDHL SC5D SQLE TM7SF2
